# Rgs14 (regulator of G-protein signaling 14)

Organism: Mus musculus
Source: RegNetwork

Targets (109):
- Drd4 (dopamine receptor D4)
- Rxfp3 (relaxin family peptide receptor 3)
- C3ar1 (complement component 3a receptor 1)
- Rxfp4 (relaxin family peptide receptor 4)
- Fpr1 (formyl peptide receptor 1)
- Cxcl13 (C-X-C motif chemokine ligand 13)
- Mtnr1a (melatonin receptor 1A)
- Ccr1 (C-C motif chemokine receptor 1)
- Hrh4 (histamine receptor H4)
- Csf1 (colony stimulating factor 1 (macrophage))
- Gal (galanin and GMAP prepropeptide)
- Cxcr1 (C-X-C motif chemokine receptor 1)
- Htr1b (5-hydroxytryptamine (serotonin) receptor 1B)
- Npy5r (neuropeptide Y receptor Y5)
- Fpr2 (formyl peptide receptor 2)
- Sstr5 (somatostatin receptor 5)
- Ccr6 (C-C motif chemokine receptor 6)
- Cxcr5 (C-X-C motif chemokine receptor 5)
- Agtr2 (angiotensin II receptor, type 2)
- Ccl25 (C-C motif chemokine ligand 25)
- Ccr3 (C-C motif chemokine receptor 3)
- Ccr10 (C-C motif chemokine receptor 10)
- Npw (neuropeptide W)
- Htr1f (5-hydroxytryptamine (serotonin) receptor 1F)
- Ccr2 (C-C motif chemokine receptor 2)
- Ppbp (pro-platelet basic protein)
- Pnoc (prepronociceptin)
- Cnr2 (cannabinoid receptor 2)
- Gpr17 (G protein-coupled receptor 17)
- Pomc (pro-opiomelanocortin-alpha)
- Agt (angiotensinogen)
- Kng1 (kininogen 1)
- Hc (hemolytic complement)
- C3 (complement component 3)
- Ccr5 (C-C motif chemokine receptor 5)
- Npy (neuropeptide Y)
- S1pr3 (sphingosine-1-phosphate receptor 3)
- Oprd1 (opioid receptor, delta 1)
- Npy1r (neuropeptide Y receptor Y1)
- Ccl5 (C-C motif chemokine ligand 5)
- Htr5a (5-hydroxytryptamine (serotonin) receptor 5A)
- Cxcl2 (C-X-C motif chemokine ligand 2)
- Nmur2 (neuromedin U receptor 2)
- Sstr3 (somatostatin receptor 3)
- Kng2 (kininogen 2)
- Ccl9 (C-C motif chemokine ligand 9)
- Galr2 (galanin receptor 2)
- Ccr1l1 (C-C motif chemokine receptor 1 like 1)
- Fpr-rs4 (formyl peptide receptor, related sequence 4)
- Adra2c (adrenergic receptor, alpha 2c)
- Oprl1 (opioid receptor-like 1)
- Ackr3 (atypical chemokine receptor 3)
- Cxcl1 (C-X-C motif chemokine ligand 1)
- Fpr-rs3 (formyl peptide receptor, related sequence 3)
- Casr (calcium-sensing receptor)
- Galr1 (galanin receptor 1)
- S1pr4 (sphingosine-1-phosphate receptor 4)
- Cxcl3 (C-X-C motif chemokine ligand 3)
- Cxcr3 (C-X-C motif chemokine receptor 3)
- Hcar2 (hydroxycarboxylic acid receptor 2)
- Sstr4 (somatostatin receptor 4)
- Hrh3 (histamine receptor H3)
- Bdkrb1 (bradykinin receptor, beta 1)
- Aplnr (apelin receptor)
- Cxcl16 (C-X-C motif chemokine ligand 16)
- Htr1a (5-hydroxytryptamine (serotonin) receptor 1A)
- Ccr4 (C-C motif chemokine receptor 4)
- Npb (neuropeptide B)
- Adra2b (adrenergic receptor, alpha 2b)
- Pmch (pro-melanin-concentrating hormone)
- Nmu (neuromedin U)
- S1pr1 (sphingosine-1-phosphate receptor 1)
- Sst (somatostatin)
- Drd2 (dopamine receptor D2)
- Lpar1 (lysophosphatidic acid receptor 1)
- Npbwr1 (neuropeptides B/W receptor 1)
- Ccr8 (C-C motif chemokine receptor 8)
- Lpar3 (lysophosphatidic acid receptor 3)
- Ppy (pancreatic polypeptide)
- Cxcl10 (C-X-C motif chemokine ligand 10)
- Drd3 (dopamine receptor D3)
- Rufy3 (RUN and FYVE domain containing 3)
- Ptgdr2 (prostaglandin D2 receptor 2)
- Ccl6 (C-C motif chemokine ligand 6)
- Bdkrb2 (bradykinin receptor, beta 2)
- Cxcr4 (C-X-C motif chemokine receptor 4)
- Npy2r (neuropeptide Y receptor Y2)
- Pyy (peptide YY)
- P2ry13 (purinergic receptor P2Y, G-protein coupled 13)
- Adra2a (adrenergic receptor, alpha 2a)
- S1pr2 (sphingosine-1-phosphate receptor 2)
- P2ry4 (pyrimidinergic receptor P2Y, G-protein coupled, 4)
- Gnai2 (G protein subunit alpha i2)
- Ccr7 (C-C motif chemokine receptor 7)
- Gpr18 (G protein-coupled receptor 18)
- Lpar2 (lysophosphatidic acid receptor 2)
- Cxcr6 (C-X-C motif chemokine receptor 6)
- Nms (neuromedin S)
- Cxcl12 (C-X-C motif chemokine ligand 12)
- Hebp1 (heme binding protein 1)
- Cxcl5 (C-X-C motif chemokine ligand 5)
- Mtnr1b (melatonin receptor 1B)
- C5ar1 (complement component 5a receptor 1)
- P2ry14 (purinergic receptor P2Y, G-protein coupled, 14)
- Ccl28 (C-C motif chemokine ligand 28)
- Adora1 (adenosine A1 receptor)
- Fpr3 (formyl peptide receptor 3)
- P2ry12 (purinergic receptor P2Y, G-protein coupled 12)
- Gper1 (G protein-coupled estrogen receptor 1)
